# TNR

Organism: Homo sapiens
Source: miEAA, NPInter mature

microRNAs (16):
hsa-miR-206, hsa-miR-1224-3p, hsa-miR-613, hsa-miR-320a-3p, hsa-miR-181a-3p, hsa-miR-320c, hsa-miR-29a-3p, hsa-miR-9-3p, hsa-miR-320b, hsa-miR-1-3p, hsa-miR-127-3p, hsa-miR-573, hsa-miR-1260b, hsa-miR-1260a, hsa-miR-320d, hsa-miR-1252-5p
